Organism: Homo sapiens
Source: Enrichr library Rummagene signatures
Set type: gene sets mined from supplementary tables of open-access papers
Resource: https://rummagene.com/

Labelled down (93):
- FOLH1B (folate hydrolase 1B (pseudogene))
- DNAI7 (dynein axonemal intermediate chain 7)
- SOX2 (SRY-box transcription factor 2)
- ARG1 (arginase 1)
- MUC19 (mucin 19, oligomeric (gene/pseudogene))
- GNA12 (G protein subunit alpha 12)
- IFNA2 (interferon alpha 2)
- TRPV1 (transient receptor potential cation channel subfamily V member 1)
- PLP1 (proteolipid protein 1)
- SLCO4C1 (solute carrier organic anion transporter family member 4C1)
- HAL (histidine ammonia-lyase)
- GABPB1 (GA binding protein transcription factor subunit beta 1)
- RAP1A (RAP1A, member of RAS oncogene family)
- MKX (mohawk homeobox)
- TBCK (TBC1 domain containing kinase)
- MAGEB4 (MAGE family member B4)
- CCL8 (C-C motif chemokine ligand 8)
- SORBS2 (sorbin and SH3 domain containing 2)
- BRWD3 (bromodomain and WD repeat domain containing 3)
- KLHL32 (kelch like family member 32)
- VAMP7 (vesicle associated membrane protein 7)
- ITLN2 (intelectin 2)
- ADH4 (alcohol dehydrogenase 4 (class II), pi polypeptide)
- FABP4 (fatty acid binding protein 4)
- AKAP5 (A-kinase anchoring protein 5)
- LRRN1 (leucine rich repeat neuronal 1)
- IL17RD (interleukin 17 receptor D)
- SELE (selectin E)
- IFNA10 (interferon alpha 10)
- CD53 (CD53 molecule)
- PLAUR (plasminogen activator, urokinase receptor)
- LONRF3 (LON peptidase N-terminal domain and ring finger 3)
- CDKN3 (cyclin dependent kinase inhibitor 3)
- IFNA21 (interferon alpha 21)
- PRKCSH (PRKCSH beta subunit of glucosidase II)
- TOPBP1 (DNA topoisomerase II binding protein 1)
- TNFAIP6 (TNF alpha induced protein 6)
- IFNA5 (interferon alpha 5)
- SACK1D (scaffolding CK1 anchoring protein D)
- IFNA1 (interferon alpha 1)
- IFNA7 (interferon alpha 7)
- IFNA14 (interferon alpha 14)
- IFNA8 (interferon alpha 8)
- MME (membrane metalloendopeptidase)
- IFNA16 (interferon alpha 16)
- ITLN1 (intelectin 1)
- IRX2 (iroquois homeobox 2)
- PGAP4 (post-GPI attachment to proteins GalNAc transferase 4)
- KCTD9 (potassium channel tetramerization domain containing 9)
- FCGR3B (Fc gamma receptor IIIb)
- PARD3B (par-3 family cell polarity regulator beta)
- S100A9 (S100 calcium binding protein A9)
- RPS6 (ribosomal protein S6)
- MT2A (metallothionein 2A)
- IFNA6 (interferon alpha 6)
- MMP12 (matrix metallopeptidase 12)
- IFNA4 (interferon alpha 4)
- TNFRSF12A (TNF receptor superfamily member 12A)
- CSTA (cystatin A)
- SLC35F2 (solute carrier family 35 member F2)
- MT1X (metallothionein 1X)
- TFF1 (trefoil factor 1)
- OR4F4 (olfactory receptor family 4 subfamily F member 4)
- OR4F5 (olfactory receptor family 4 subfamily F member 5)
- KCNAB1 (potassium voltage-gated channel subfamily A regulatory beta subunit 1)
- NUFIP1 (nuclear FMR1 interacting protein 1)
- FCGR3A (Fc gamma receptor IIIa)
- MAGEB1 (MAGE family member B1)
- CNKSR2 (connector enhancer of kinase suppressor of Ras 2)
- GPR18 (G protein-coupled receptor 18)
- PRKN (parkin RBR E3 ubiquitin protein ligase)
- MAGEB2 (MAGE family member B2)
- MMP3 (matrix metallopeptidase 3)
- IFNA17 (interferon alpha 17)
- PTGS1 (prostaglandin-endoperoxide synthase 1)
- POGLUT3 (protein O-glucosyltransferase 3)
- OSM (oncostatin M)
- FOLH1 (folate hydrolase 1)
- TXNDC8 (thioredoxin domain containing 8)
- ZEB2 (zinc finger E-box binding homeobox 2)
- IFNA13 (interferon alpha 13)
- MFAP5 (microfibril associated protein 5)
- FGF18 (fibroblast growth factor 18)
- PSAT1 (phosphoserine aminotransferase 1)
- IL7 (interleukin 7)
- HSD17B6 (hydroxysteroid 17-beta dehydrogenase 6)
- CTXN1 (cortexin 1)
- NXF3 (nuclear RNA export factor 3)
- EPHA7 (EPH receptor A7)
- RUNX2 (RUNX family transcription factor 2)
- UNC79 (unc-79 subunit of NALCN channel complex)
- PSPC1 (paraspeckle component 1)
- OR4F17 (olfactory receptor family 4 subfamily F member 17)

Set: PMC9251069-Table 3.XLSX-down M Vs V-Unnamed 10
Study: PMC9251069
